Gene list: glycogen
Species: Homo sapiens
Database: Harmonizome dataset Phosphosite Textmining Biological Term Annotations
Description: A polydisperse, highly branched glucan composed of chains of D-glucopyranose residues in alpha(1->4) glycosidic linkage, joined together by alpha(1->6) glycosidic linkages. A small number of alpha(1->3) glycosidic linkages and some cumulative alpha(1->6) links also may occur. The branches in glycogen typically contain 8 to 12 glucose residues. (Chemical Entities of Biological Interest Ontology, CHEBI_28087)
Set type: biological term
Association: protein-biological term associations by occurrence of biological term in abstracts of publications describing phosphosite on protein
Measurement: association by text-mining

Genes (255):
GYS1, CEBPA, GSK3B, PYGM, PPP1R3B, CCND1, CRMP1, HDAC6, CEBPB, DPYSL3, EEF2K, CAMK2G, PPP1R3F, MEF2A, PPP1CA, IRS1, IRS2, ESR1, PKD2, KRT18, NFATC1, CTNND1, NFE2L2, BCL2, SFPQ,
MAPK1, CRTC2, BCAM, EIF2S1, DNM1L, TBC1D4, PLK1, IL33R, EIF2AK2, SGK1, KLF5, DROSHA, BCLAF1, FBXO4, RCAN1, SLC9A1, CAMK2B, CDC25A, BORA, NEFM, ADD2, FOXO1, SPAG5, DLG4, PTEN,
E2F1, EGFR, ETS1, NR1D1, MAPK3, PRKCZ, MYLK, BAD, CREB1, DNM1, MAPK9, CIITA, MAPK8, EIF2S2, MEF2D, LRP1, MSN, CCND3, MUC1, RPS6KB1, AKT3, TBX21, MAP3K5, RAD50, KAT5,
MCL1, MYC, FRAT1, CCND2, RASSF1, PAX3, CHEK2, STAT3, APP, STMN3, TSC2, DPYSL2, CDK1, BCL2L12, CAMK1, RELA, PRKAA2, MTOR, ROR2, PDX1, NFATC2, SRC, PSEN1, ZC3HAV1, CDKN1B,
IKBKB, DISC1, BCL2L1, SP1, EPM2A, ACACA, DAB1, HSP90AB1, GYS2, ILK, GPHN, MAPT, PPP1R16B, GAP43, FOXO4, PDPK1, ETS2, TOP2A, RAP1GAP, PDGFRB, NEFH, MAPK14, CTNND2, PTK2, CAMK2D,
NFKB2, G6PC1, SASH3, IRF3, BMAL1, GCM1, PIK3R1, ATF2, CCNE1, APBB1, NFE2L1, MACF1, CHUK, HSPA1A, GSK3A, CTNNB1, MAPKAPK2, KDR, NFKB1, CAMK2A, HNRNPD, MAP3K11, PPP1R2, NEU3, PRKAB1,
CFL1, AKT1, RELB, MAFA, PGR, EIF2B5, SHC1, MARK2, ANKRD28, CHEK1, CRY2, EEF1A1, RPS6KA1, PDHA1, SNCAIP, ACLY, EEF2, PTTG1, PPP1R3C, SIK2, CPLX2, ATM, USF1, PPP1R3A, MITF,
LCK, PRKAA1, BCL3, CLASP2, JUNB, SIK1, MYB, STK38, TP53, H2BC3, SMAD2, CDH1, SNAI1, PPP2CA, VHL, APC, H1-5, HSF1, SREBF1, SSH2, PRKAB2, LPCAT1, LRP2, ATXN3, NR3C1,
PXN, CABYR, SUFU, HSP90AA1, JUN, ACACB, HNRNPA1, NEUROG2, HTR1B, TBK1, NDRG1, MYD88, DCX, LRP6, SH2B2, SNAI2, SYN1, FOXO3, PPP1R2B, PHLPP1, PRKACA, CLOCK, PYGL, NFKBIA, AXIN1,
LIPE, INSR, MET, BAX, HDAC4, EZR, EPOR, MYCL, MAP2, MAP1B, KLC2, RPS6, MDM2, MYBPC3, ARHGAP31, ZBED3, PYGB, RB1, TBC1D1, CDKN1A, H3C1, H2AX, SMAD1, RDX, NACA,
CTPS1, TNKS, MYOCD, HRAS, NOS3
